# telomeric 3' overhang formation

Organism: Canis lupus familiaris
Source: Gene Ontology annotations
Aspect: biological process
Evidence codes: IEA electronic annotation

The formation of the single stranded telomeric 3' overhang, a conserved feature that ranges in length from 12 nt in budding yeast to approximately 500 nt in humans.

Genes annotated directly (3):
- MRE11 (MRE11 homolog, double strand break repair nuclease): involved in, IEA
- DCLRE1B (DNA cross-link repair 1B): involved in, IEA
- RAD50 (RAD50 double strand break repair protein): involved in, IEA

Identifier: GO:0031860
Synonyms: telomere 3'-end processing
Parent terms: is a DNA strand elongation; part of telomere capping
